hyp7
Caenorhabditis elegans, WormBase anatomy annotations

Postembryonic large hypodermal syncytium

Identifier: WBbt:0004628
Parent terms: is a hyp7 precursor cell

Genes expressed here (1):
- elt-1 (GATA-type domain-containing protein;Transcription factor elt-1): WBPaper00053295
